# Lpt (Lost PHDs of trr)

Organism: Drosophila melanogaster
Source: TransmiR v3, ChIP-seq

Level 1: binding at a predicted promoter (78):
dme-mir-967, dme-mir-4942, dme-mir-986, dme-mir-4944, dme-mir-315, dme-mir-9377, dme-mir-3645, dme-mir-9374, dme-mir-13b-2, dme-mir-1012, dme-mir-311, dme-mir-1016, dme-mir-995, dme-mir-12, dme-mir-965, dme-mir-iab-4, dme-mir-9388, dme-mir-4949, dme-mir-4972, dme-mir-4948, dme-let-7, dme-mir-11182, dme-mir-9384, dme-mir-2282, dme-mir-1013,
dme-mir-303, dme-mir-1003, dme-mir-2498, dme-mir-1010, dme-mir-966, dme-mir-2500, dme-mir-313, dme-mir-8, dme-mir-3644, dme-mir-980, dme-bantam, dme-mir-92b, dme-mir-1015, dme-mir-4974, dme-mir-3641, dme-mir-100, dme-mir-4953, dme-mir-10404, dme-mir-4981, dme-mir-312, dme-mir-184, dme-mir-992, dme-mir-2493, dme-mir-4980, dme-mir-4956,
dme-mir-4940, dme-mir-277, dme-mir-4951, dme-mir-4971, dme-mir-4962, dme-mir-2496, dme-mir-991, dme-mir-33, dme-mir-304, dme-mir-34, dme-mir-4960, dme-mir-317, dme-mir-125, dme-mir-252, dme-mir-4984, dme-mir-2283, dme-mir-2501, dme-mir-10, dme-mir-283, dme-mir-308, dme-mir-7, dme-mir-92a, dme-mir-982, dme-mir-4914, dme-mir-4957,
dme-mir-4977, dme-mir-310, dme-mir-1001
